beta2-adrenergic receptor activity
Canis lupus familiaris, Gene Ontology annotations

Combining with epinephrine or norepinephrine to initiate a change in cell activity via activation of a G protein, with pharmacological characteristics of beta2-adrenergic receptors.

Identifier: GO:0004941
Synonyms: beta2 adrenoceptor
Parent terms: is a beta-adrenergic receptor activity
Aspect: molecular function
Evidence codes: IBA biological aspect of ancestor; IEA electronic annotation; ISS sequence or structural similarity

Genes annotated directly (2):
- ADRB2 (adrenoceptor beta 2): enables, IEA; IBA; ISS
- GPR88 (G protein-coupled receptor 88): enables, IEA
